Lung_Jimenez03_71genes
Homo sapiens, GeneSigDB

Table 1a Genes up-regulated by LKB1 expression in A549 cells a Fold change represents a ratio of signal intensity Cy5:Cy3. b ?  signal intensity is smaller than the cutoff value.

Tissue: Lung
Study organism: Human
Platform: Custom cDNA Array
Source paper: PMID 12649203, Table1a1

Genes (66):
- TGFA (transforming growth factor alpha)
- NFKB2 (nuclear factor kappa B subunit 2)
- HIRA (histone cell cycle regulator)
- BMP5 (bone morphogenetic protein 5)
- STK11 (serine/threonine kinase 11)
- HOXC11 (homeobox C11)
- ZBTB25 (zinc finger and BTB domain containing 25)
- GADD45A (growth arrest and DNA damage inducible alpha)
- PSG5 (pregnancy specific beta-1-glycoprotein 5)
- SPARCL1 (SPARC like 1)
- RASSF2 (Ras association domain family member 2)
- MED26 (mediator complex subunit 26)
- WNT2 (Wnt family member 2)
- PPP1R2 (protein phosphatase 1 regulatory inhibitor subunit 2)
- CYP4F8 (cytochrome P450 family 4 subfamily F member 8)
- NET1 (neuroepithelial cell transforming 1)
- IL2RB (interleukin 2 receptor subunit beta)
- ZHX1 (zinc fingers and homeoboxes 1)
- RASSF1 (Ras association domain family member 1)
- ECM2 (extracellular matrix protein 2)
- MRPS10 (mitochondrial ribosomal protein S10)
- USP19 (ubiquitin specific peptidase 19)
- CCT6A (chaperonin containing TCP1 subunit 6A)
- NOD1 (nucleotide binding oligomerization domain containing 1)
- AVIL (advillin)
- TNFSF4 (TNF superfamily member 4)
- SCG2 (secretogranin II)
- PTPN3 (protein tyrosine phosphatase non-receptor type 3)
- HEMGN (hemogen)
- ARF5 (ARF GTPase 5)
- BCL7B (BAF chromatin remodeling complex subunit BCL7B)
- RND2 (Rho family GTPase 2)
- WNT5A (Wnt family member 5A)
- IGFBP1 (insulin like growth factor binding protein 1)
- ACVR1 (activin A receptor type 1)
- HDAC4 (histone deacetylase 4)
- MSH4 (mutS homolog 4)
- TNFAIP3 (TNF alpha induced protein 3)
- MRPS15 (mitochondrial ribosomal protein S15)
- GFI1 (growth factor independent 1 transcriptional repressor)
- KIT (KIT proto-oncogene, receptor tyrosine kinase)
- MAFK (MAF bZIP transcription factor K)
- DIABLO (diablo IAP-binding mitochondrial protein)
- RASGRP1 (RAS guanyl releasing protein 1)
- TNFSF10 (TNF superfamily member 10)
- A2M (alpha-2-macroglobulin)
- PTPRZ1 (protein tyrosine phosphatase receptor type Z1)
- TIAL1 (TIA1 cytotoxic granule associated RNA binding protein like 1)
- ADGRE2 (adhesion G protein-coupled receptor E2)
- ATF3 (activating transcription factor 3)
- RGS1 (regulator of G protein signaling 1)
- CSF3R (colony stimulating factor 3 receptor)
- EREG (epiregulin)
- STK17B (serine/threonine kinase 17b)
- PTEN (phosphatase and tensin homolog)
- STARD10 (StAR related lipid transfer domain containing 10)
- IL1RAP (interleukin 1 receptor accessory protein)
- BCL6B (BCL6B transcription repressor)
- SLC68A1 (solute carrier family 68 member 1)
- FOSL1 (FOS like 1, AP-1 transcription factor subunit)
- SARDH (sarcosine dehydrogenase)
- GADD45B (growth arrest and DNA damage inducible beta)
- SERPINE1 (serpin family E member 1)
- CYP2B6 (cytochrome P450 family 2 subfamily B member 6)
- TESMIN (testis expressed metallothionein like protein)
- INIP (INTS3 and NABP interacting protein)
